Organism: Mus musculus
Source: Gene Ontology annotations
Aspect: biological process
Evidence codes: IEA electronic annotation; ISO sequence orthology; ISS sequence or structural similarity

Genes annotated directly (3):
- Htr2a (5-hydroxytryptamine (serotonin) receptor 2A): involved in, IEA; ISO
- Htr2b (5-hydroxytryptamine (serotonin) receptor 2B): involved in, ISS; IEA; ISO
- Htr2c (5-hydroxytryptamine (serotonin) receptor 2C): involved in, IEA; ISO

GO term: positive regulation of phosphatidylinositol biosynthetic process
Any process that increases the frequency, rate or extent of the chemical reactions and pathways resulting in the formation of phosphatidylinositol.
Identifier: GO:0010513
Parent terms: is a regulation of phosphatidylinositol biosynthetic process; is a positive regulation of phospholipid biosynthetic process
Regulates: positively regulates phosphatidylinositol biosynthetic process
